GO term: glutamine synthetase activity
Species: Mus musculus
Database: Gene Ontology annotations
Description: Catalysis of the reaction: ATP + L-glutamate + NH4+ = ADP + H+ + L-glutamine + phosphate.
Identifier: GO:0004356
Synonyms: glutamate-ammonia ligase activity
Parent terms: is a ammonia ligase activity
Aspect: molecular function
Evidence codes: IBA biological aspect of ancestor; IDA direct assay; IEA electronic annotation; ISO sequence orthology

Genes annotated directly (1):
- Glul (glutamate-ammonia ligase): enables, IDA PMID:39541460; IDA (part of L-glutamate catabolic process) PMID:39541460; IEA; IBA; 1 more

Shown not to apply (1):
- Lgsn (lengsin, lens protein with glutamine synthetase domain): enables, IBA
